Galabiosylceramide (d18:1/20:0)
Homo sapiens, Harmonizome dataset HMDB Metabolites of Enzymes

Link: http://www.hmdb.ca/metabolites/HMDB04835
Set type: metabolite
Association: protein-metabolite associations by manual literature curation
Measurement: association by literature curation

Genes (59):
- PIGV (phosphatidylinositol glycan anchor biosynthesis class V)
- CERT1 (ceramide transporter 1)
- CD1C (CD1c molecule)
- GLTP (glycolipid transfer protein)
- CERS5 (ceramide synthase 5)
- SMPD4 (sphingomyelin phosphodiesterase 4)
- CD1E (CD1e molecule)
- ABCA7 (ATP binding cassette subfamily A member 7)
- ASAH1 (N-acylsphingosine amidohydrolase 1)
- CERS1 (ceramide synthase 1)
- GPAA1 (glycosylphosphatidylinositol anchor attachment 1)
- ENPP7 (ectonucleotide pyrophosphatase/phosphodiesterase 7)
- ACER1 (alkaline ceramidase 1)
- CD1A (CD1a molecule)
- PIGG (phosphatidylinositol glycan anchor biosynthesis class G (EMM blood group))
- GBA1 (glucosylceramidase beta 1)
- PIGK (phosphatidylinositol glycan anchor biosynthesis class K)
- PIGM (phosphatidylinositol glycan anchor biosynthesis class M)
- PIGP (phosphatidylinositol glycan anchor biosynthesis class P)
- ASAH2B (N-acylsphingosine amidohydrolase 2B)
- PIGW (phosphatidylinositol glycan anchor biosynthesis class W)
- UGCG (UDP-glucose ceramide glucosyltransferase)
- PIGN (phosphatidylinositol glycan anchor biosynthesis class N)
- PIGF (phosphatidylinositol glycan anchor biosynthesis class F)
- PIGL (phosphatidylinositol glycan anchor biosynthesis class L)
- GLTPD2 (glycolipid transfer protein domain containing 2)
- GAL3ST1 (galactose-3-O-sulfotransferase 1)
- ASAH2 (N-acylsphingosine amidohydrolase 2)
- PIGS (phosphatidylinositol glycan anchor biosynthesis class S)
- CPTP (ceramide-1-phosphate transfer protein)
- CD1D (CD1d molecule)
- PLEKHA8 (pleckstrin homology domain containing A8)
- PIGZ (phosphatidylinositol glycan anchor biosynthesis class Z (Gwada blood group))
- GALC (galactosylceramidase)
- PIGT (phosphatidylinositol glycan anchor biosynthesis class T)
- LBP (lipopolysaccharide binding protein)
- B3GNT5 (UDP-GlcNAc:betaGal beta-1,3-N-acetylglucosaminyltransferase 5)
- PIGQ (phosphatidylinositol glycan anchor biosynthesis class Q)
- PIGA (phosphatidylinositol glycan anchor biosynthesis class A)
- PIGO (phosphatidylinositol glycan anchor biosynthesis class O)
- GLA (galactosidase alpha)
- GM2A (ganglioside GM2 activator)
- PIGB (phosphatidylinositol glycan anchor biosynthesis class B)
- ACER2 (alkaline ceramidase 2)
- PIGC (phosphatidylinositol glycan anchor biosynthesis class C)
- PIGH (phosphatidylinositol glycan anchor biosynthesis class H)
- SMPD3 (sphingomyelin phosphodiesterase 3)
- PIGY (phosphatidylinositol glycan anchor biosynthesis class Y)
- PIGX (phosphatidylinositol glycan anchor biosynthesis class X)
- NPC2 (NPC intracellular cholesterol transporter 2)
- SMPD1 (sphingomyelin phosphodiesterase 1)
- B3GALT5 (beta-1,3-galactosyltransferase 5)
- KLRB1 (killer cell lectin like receptor B1)
- PIGU (phosphatidylinositol glycan anchor biosynthesis class U)
- PLEKHA8P1 (pleckstrin homology domain containing A8 pseudogene 1)
- SMPD2 (sphingomyelin phosphodiesterase 2)
- GBGT1 (globoside alpha-1,3-N-acetylgalactosaminyltransferase 1 (FORS blood group))
- GBA2 (glucosylceramidase beta 2)
- CD1B (CD1b molecule)
